Organism: Candidozyma auris
Source: Gene Ontology annotations
Aspect: molecular function
Evidence codes: IEA electronic annotation

Genes annotated directly (2):
- B9J08_002885: enables, IEA
- B9J08_005028: enables, IEA

Further genes annotated to more specific terms (3):
B9J08_005067, CJI97_005152, CJI97_002941

GO term: hydrolase activity, acting on carbon-nitrogen (but not peptide) bonds, in cyclic amides
Catalysis of the hydrolysis of any non-peptide carbon-nitrogen bond in a cyclic amide.
Identifier: GO:0016812
Parent terms: is a hydrolase activity, acting on carbon-nitrogen (but not peptide) bonds
Child terms with annotated genes: dihydroorotase activity (1); hydroxyisourate hydrolase activity (2)
